SMYD3 (SET and MYND domain containing 3)
Homo sapiens, ChEA3 tissue library, prostate

Content: genes co-expressed with the factor in samples of this tissue

Co-expressed genes (300):
LYPLAL1, PPOX, H2AC25, MRPL55, TRMT1L, KHK, TMEM42, TRMT61B, C2orf15, TUBA5P, KLHDC9, LYPD6, ARV1, ZNF2, TTC13, SAYSD1, JMJD4, HDAC11, UBE2E1, SS18L2, ROM1, MTCP1, LAMTOR2, ZNF30, RPL37A,
NTPCR, HYAL3, ATOX1, EGF, PACC1, PTRHD1, NHEJ1, DAP3, RBM34, MRPL53, TUSC2, ZCWPW2, CHCHD6, COG2, ATP6V1E2, NPRL2, CMC1, AQP11, FSAF1, TATDN3, BPNT1, MRPS14, PSEN2, HTRA2, H3-3A,
TMEM198, SNRPE, TADA1, MTARC2, NAA80, C2orf76, NTHL1, ZMYND10, PMVK, RABIF, INSIG2, ELP6, NT5M, RPL31, PDCL3, TSNAX, TFB2M, NAXE, PFN4, GLO1, RPL32, HACD2, COA5, TESMIN, CAMLG,
POLE4, UBE2F-SCLY, TRPT1, GUK1, ELP4, USP18, NSL1, TXNRD3, COPS8, CYB561D2, B3GAT3, TCTA, MAIP1, MRPL23, CYP2R1, BOLA3, SNX17, METTL18, PCTP, LTAP1, FAM229B, FAM177B, UBE2F, TSTD1, IAH1,
NCBP2AS2, CAPN13, AL513523.1, AL513523.2, HLX, TEX264, IFI27, MRPL30, MRPL47, TBCE, ETV4, DRC12, SUCLG1, RBBP5, CGREF1, KIF9, TMEM177, PECR, ZNF670, COA6, C1orf53, ISX, MISO1, GNPAT, KLHL12,
MRPS9, MON1A, COMMD9, TMEM37, SPRTN, KISS1R, DYRK4, SEC22A, RBM45, FDXACB1, PCGF1, EIF2D, ACADM, OXSM, DAPL1, DPY30, TBC1D7, RNF25, ST8SIA2, RPIA, TMEM183A, MED7, UQCRC1, CHID1, ALDOC,
ZNF669, CCDC121, RNF2, GGPS1, TNFSF4, RNF7, RPS7, JAGN1, ZBED11, CLNS1A, TMEM9, ABHD10, LRRC23, CTC-458A3.1, UBE2E2, LMAN2L, GDPD1, QARS, TMEM18, TUFM, AC093850.1, XTBD1, PIGF, TMCO1, TPRKB,
UQCC5, PYURF, TMEM81, RPL39, MRM3, UQCC6, RHBDD3, RPL35A, SMARCAL1, MTX2, ZC3H11B, DCTN2, TTC32, COX7A2, TAF11, GLRX2, EFNA4, RPL14, PSMD13, MRPL48, PEX19, TIPRL, MCEE, ZMPSTE24, MRPL21,
EIPR1, SUMO1, TRAPPC4, SLC25A17, SPATA31H1, UQCRQ, CAPN9, TMEM38A, TSNAX-DISC1, SNX11, INO80B-WBP1, CATSPERQ, CYB5D2, ACADS, HADHB, WDR54, SELENOH, SYN2, PRIMPOL, ENOX1, RPSA, ATP5MJ, SAXO5, POP5, B4GALNT4,
RPL34, CCDC51, TMA7, TMEM45B, ATRIP, TRIQK, USF1, ATP5MC3, PSMB4, TDRKH, STK11IP, C10orf95, SDHAF2, BOLA1, COX11, MORN2, MKRN2OS, CHST2, H2AP, PTPMT1, RIMKLBP2, SCOC, NUDT2, GLMN, UCN,
UBE2N, TRAIP, FRS3, TMEM17, TIMM17B, PRUNE1, FAHD2CP, PLOD1, RPL15, SLC2A8, CFAP210, ARHGEF33, SEPTIN12, BABAM2, ZNF454, PCSK4, NIT2, TOMM40L, DNAJC28, DPCD, RP11-665E10.5, RPS10, ANKRD39, METTL5, QDPR,
RIMKLA, SRP9, KRTCAP3, CIDECP1, H4C15, PARK7, SNX4, CREG1, CAMKMT, SUSD4, SCCPDH, PPP1R12BP2, GMCL1, FAHD2A, TIMM13, AC007387.2, MZT2B, ERLIN2, GATB, ISG15, ANO10, KLHL30, FAM162A, COX17, PMF1-BGLAP
